Fundic gland cell, Fundic gland
Homo sapiens, CellMarker 2.0

Papers: Oxyntic gland neoplasm of the stomach: expanding the spectrum and proposal of terminology. Modern pathology : an official journal of the United States and Canadian Academy 2019 (PMID 31375767)
Tissue: Fundic gland
Condition: normal

Marker genes (3):
- focal H+/K+-ATPase: experiment (PMID 31375767)
- MUC6 (mucin 6, oligomeric mucus/gel-forming (gene/pseudogene)): experiment (PMID 31375767)
- pepsinogen-I: experiment (PMID 31375767)
